Kinase: GSK3A (glycogen synthase kinase 3 alpha)
Species: Homo sapiens
Database: KEA3, PhosphoSitePlus 2021 library
Content: substrates from PhosphoSitePlus

Substrates (32):
- STAT3 (signal transducer and activator of transcription 3)
- MYC (MYC proto-oncogene, bHLH transcription factor)
- PRKAA1 (protein kinase AMP-activated catalytic subunit alpha 1)
- CCNE1 (cyclin E1)
- IL17RA (interleukin 17 receptor A)
- MITF (melanocyte inducing transcription factor)
- MAFA (MAF bZIP transcription factor A)
- DES (desmin)
- PPARA (peroxisome proliferator activated receptor alpha)
- CDKN1A (cyclin dependent kinase inhibitor 1A)
- STMN3 (stathmin 3)
- PKD2 (polycystin 2, transient receptor potential cation channel)
- NBR1 (NBR1 autophagy cargo receptor)
- STAT2 (signal transducer and activator of transcription 2)
- BCL3 (BCL3 transcription coactivator)
- CTNNB1 (catenin beta 1)
- GRB14 (growth factor receptor bound protein 14)
- NDRG1 (N-myc downstream regulated 1)
- OSBP2 (oxysterol binding protein 2)
- ANKRD28 (ankyrin repeat domain 28)
- IRF3 (interferon regulatory factor 3)
- UNG (uracil DNA glycosylase)
- NIFK (nucleolar protein interacting with the FHA domain of MKI67)
- MAPT (microtubule associated protein tau)
- DPYSL2 (dihydropyrimidinase like 2)
- GPSM3 (G protein signaling modulator 3)
- LRP6 (LDL receptor related protein 6)
- RICTOR (RPTOR independent companion of MTOR complex 2)
- AKT1 (AKT serine/threonine kinase 1)
- NCOA3 (nuclear receptor coactivator 3)
- GSK3A (glycogen synthase kinase 3 alpha)
- BCL2L1 (BCL2 like 1)
